Organism: Homo sapiens
Source: ChEA3, Enrichr query co-occurrence library
Content: the 300 genes that most often appear with the factor in gene lists submitted for enrichment analysis

Co-occurring genes (298):
NCOA3, BHLHE40, HHAT, ITM2C, MRPL41, HOOK2, PKN1, CTDSP2, MRPS12, JUN, MIB2, GDF15, PXDN, EGR1, MRPS7, DDOST, KLHL21, DDR2, ID3, ISG15, FANCA, PRNP, TRAF3, MIIP, JUNB,
PINK1, PTP4A3, TINAGL1, RABAC1, CDKN1A, PIGQ, SMIM29, CHD6, CCDC28B, PGF, JUND, PIM3, COLEC11, DUSP12, GADD45B, AGRN, DNPEP, AURKB, POLR1B, IER2, FOS, CAMTA1, ZBTB48, MRTFA, AURKAIP1,
GUK1, YPEL3, DDIT4, PGAP3, NR4A1, PLEKHG5, KLF2, NPPC, PRKCSH, EFHD2, PSMA7, CACNA1A, NDUFS7, VSIG2, PUSL1, CROCC, NDUFB7, SH3BGRL3, GADD45A, MLF2, ATP5F1D, MELTF, PER3, ACOT7, CSTB,
NR1D1, BTG2, POLR1G, HYAL1, PGLS, LYPLA2, PLPPR3, SESN2, GC, RPS15, PDPK1, CIRBP, IRF7, SIVA1, MPST, IER5, HOOK1, DHRS3, COPE, NAPSA, RHOB, FEM1C, RPL36, FBXL15, TXNIP,
AGTRAP, NEURL1, LRIG1, DVL1, ATP6V0B, DCXR, LZTS2, UBE2J2, SRMS, APOE, DLEC1, HECA, SLC25A33, RPLP2, RPS9, GPX4, UQCR11, ATF3, PEX14, AHNAK, CCN1, ATP5IF1, H6PD, PSMB10, SIRT6,
ANTKMT, MACROD1, TIMM13, RPS6KA1, NDUFS8, GALE, KLF6, ABCB1, KDM6B, S100A6, AHDC1, SQSTM1, MRPL55, ATAD3A, ZC3H12A, ID1, TMEM201, TNFRSF25, KLHL17, LGALS1, SSNA1, TSSC4, PIGU, ZFP36, H1-2,
ARL2, PLK3, CLSTN1, ERRFI1, CRIP2, SERPINB8, IRF2BP2, FASTK, EPRS1, PTOV1, MT2A, MRPL13, RARG, NUBP2, CCDC85B, EFNA1, EVA1B, HMGCL, FGFR1, SSBP4, STOML1, FBXO6, ENO1, PNPLA2, COQ8A,
SPSB1, HSPB1, NAA38, SIGIRR, REXO2, RPL11, BCL3, ARID5A, UBXN11, ABTB1, ALDOA, PWWP2B, VEGFA, NR5A1, SCAND1, PIK3CD, PARK7, SLC66A1, RERE, PHF13, DDIT3, LY6E, BIN1, ACADS, LTBP4,
CD151, FKBP8, RPLP1, FAAP20, MAP7D1, RPS21, PCBP4, EIF1, RPS19BP1, GSTP1, FBXO44, JOSD2, TSPAN4, SREBF1, ID2, CKB, GSN, AGPAT2, PMVK, ARHGEF10L, DPYSL2, FADS1, TEF, ALKBH7, OSGIN1,
RARA, GLUL, EDF1, CEBPB, ADAM15, TMEM222, NOP53, RNASEH1P1, DUSP6, SOAT2, RBM38, PFKFB3, CSF1, LSM10, OAZ1, MPG, NFKB2, NCOR2, IGSF8, BCAR3, NUDC, GNB2, SERINC2, PPDPF, KIF1B,
TSC22D4, GALK1, AMDHD2, SAC3D1, ATP13A2, BBC3, PLEKHO1, SDHB, SERTAD1, FCGRT, CCDC124, ZNRD2, DYNC2I2, CST3, PPP1R15A, ENDOG, MXRA8, BLVRB, IRS2, TSC22D3, MRPL28, TRMT61A, EPHX1, MOV10, MRTO4,
MKNK2, NUDT16L1, MCRIP2, COX8A, LMNA, ARID1A, ACAP3, NR1H2, S100A9, ATOX1, ANAPC11, E4F1, CDK2AP2, BTBD2, EHD1, APRT, MBD3, JUP, GRINA, RNASEH2C, BAIAP2, CHPF, IPO13

Transcription factor: THAP3 (THAP domain containing 3)
